Organism: Homo sapiens
Source: Enrichr library TISSUES Curated 2025 (part 1 of 2)
Set type: genes or proteins expressed in a tissue or cell type
Resource: https://tissues.jensenlab.org/Search

Genes (5082):
A1BG, A2M, A2ML1, A4GALT, AAAS, AADACL2, AADACL3, AAGAB, AAMDC, AAMP, AARS1, AASDHPPT, ABCA12, ABCB7, ABCB8, ABCB9, ABCE1, ABCF2, ABCF3, ABCG2, ABHD10, ABHD13, ABHD14B, ABHD17A, ABHD17B,
ABHD17C, ABHD2, ABHD4, ABI1, ABI2, ABI3, ABI3BP, ABITRAM, ABL2, ABLIM1, ABR, ABRAXAS1, ABRAXAS2, ABTB2, ACAA1, ACAD11, ACAD8, ACAD9, ACADVL, ACAP2, ACBD3, ACBD4, ACD, ACE, ACER2,
ACER3, ACIN1, ACKR2, ACKR3, ACLY, ACO1, ACO2, ACOT13, ACOT2, ACOT4, ACOT7, ACOT9, ACOX1, ACOX3, ACOXL, ACP3, ACP5, ACP6, ACSL3, ACSL4, ACSS1, ACTA2, ACTG1, ACTG2, ACTL6A,
ACTN1, ACTN4, ACTR10, ACTR1B, ACTR5, ACTR6, ACVR1, ACVR1B, ACVRL1, ACYP1, ACYP2, ADA, ADAM10, ADAM11, ADAM12, ADAM15, ADAM33, ADAM9, ADAMTS18, ADAMTS6, ADAMTS7, ADAMTSL4, ADAMTSL5, ADAR, ADAT1,
ADCK1, ADCK5, ADCY4, ADCYAP1R1, ADD2, ADD3, ADGRE1, ADGRE5, ADGRF5, ADGRG1, ADGRG6, ADHFE1, ADI1, ADIPOR2, ADNP, ADNP2, ADPRHL1, ADPRM, ADRA1D, ADRB1, ADRB3, ADSS1, AEBP2, AFAP1L1, AFAP1L2,
AFF1, AFF2, AFF4, AFG2B, AGA, AGAP1, AGBL5, AGFG1, AGFG2, AGGF1, AGK, AGMAT, AGO1, AGPAT5, AGTPBP1, AGTR1, AGTR2, AHCY, AHCYL1, AHCYL2, AHDC1, AHNAK, AHNAK2, AHR, AHSA1,
AIF1L, AIMP2, AJUBA, AK2, AK3, AK6, AK8, AKAP11, AKAP12, AKAP17A, AKAP8L, AKR1A1, AKR1B1, AKR1B10, AKR7A2, AKT1, AKT2, AKTIP, ALAD, ALAS2, ALCAM, ALDH16A1, ALDH18A1, ALDH1A2, ALDH1L2,
ALDH3A1, ALDH3B2, ALDH4A1, ALDH7A1, ALDOC, ALG13, ALG2, ALG3, ALG6, ALG9, ALKBH4, ALKBH7, ALKBH8, ALPG, ALPK1, ALPP, ALS2CL, AMFR, AMMECR1, AMOT, AMOTL2, AMPD2, ANAPC1, ANAPC2, ANAPC4,
ANAPC5, ANAPC7, ANGPT2, ANGPT4, ANGPTL1, ANGPTL2, ANGPTL4, ANK3, ANKH, ANKIB1, ANKLE2, ANKRD13D, ANKRD16, ANKRD17, ANKRD33, ANKRD36B, ANKRD44, ANKRD46, ANKRD9, ANKS6, ANO1, ANO6, ANP32E, ANTKMT, ANTXR1,
ANTXR2, ANXA1, ANXA2, ANXA2R, ANXA3, ANXA4, ANXA5, ANXA6, ANXA8L1, AOC1, AOC3, AP1AR, AP1G1, AP1M1, AP1M2, AP1S1, AP1S2, AP2A1, AP2M1, AP2S1, AP3B1, AP3S1, AP4E1, AP4S1, AP5S1,
APBA2, APBB1, APEX1, APH1A, APH1B, APLP1, APLP2, APOBEC3B, APOBEC3F, APOBEC3G, APOBR, APOH, APOL1, APOL2, APOL3, APOL4, APOL5, APOL6, APRT, APTX, AQR, ARAF, ARB2A, ARF1, ARF3,
ARF4, ARF6, ARFGAP3, ARFIP1, ARFIP2, ARFRP1, ARHGAP11A, ARHGAP12, ARHGAP17, ARHGAP21, ARHGAP26, ARHGAP30, ARHGAP45, ARHGAP5, ARHGDIA, ARHGEF1, ARHGEF10, ARHGEF15, ARHGEF3, ARHGEF39, ARHGEF5, ARHGEF6, ARHGEF9, ARID3A, ARID5B,
ARL17B, ARL2, ARL2BP, ARL4A, ARL4C, ARL4D, ARL5A, ARL6IP1, ARL6IP4, ARL8A, ARL8B, ARMC1, ARMC6, ARMC8, ARMC9, ARMCX1, ARMCX2, ARMCX6, ARMH4, ARPC1A, ARPC1B, ARPC5L, ARPP19, ARRB1, ARRDC3,
ARRDC4, ARV1, ASAP2, ASB1, ASB13, ASB2, ASB8, ASB9, ASCC1, ASDURF, ASF1A, ASF1B, ASIC1, ASL, ASMTL, ASPG, ASTE1, ASTN2, ATAD1, ATAD2, ATAD3B, ATAD5, ATF4, ATF5, ATG10,
ATG101, ATG12, ATG13, ATG16L1, ATG2A, ATG4A, ATG4B, ATG4C, ATG4D, ATG5, ATG7, ATG9B, ATIC, ATL3, ATMIN, ATOH8, ATOSA, ATOSB, ATOX1, ATP13A3, ATP1A2, ATP1A4, ATP1B3, ATP2A3, ATP2C2,
ATP4A, ATP5F1A, ATP5F1B, ATP5F1C, ATP5IF1, ATP5PD, ATP6V0A1, ATP6V0A2, ATP6V0E1, ATP6V0E2, ATP6V1D, ATP6V1E2, ATP8B1, ATP8B2, ATPAF2, ATRAID, ATRIP, ATXN10, ATXN7L3B, AUNIP, AURKA, AURKC, AUTS2, AVEN, AVIL,
AVPI1, B3GALT1, B3GAT3, B3GNT2, B3GNT3, B4GALT1, B4GALT2, B4GALT3, B4GALT7, BABAM1, BACE2, BAG1, BAG2, BAG3, BAG6, BAIAP2, BAIAP2L1, BANF1, BARX1, BATF2, BAZ1A, BAZ2A, BBS2, BBS4, BBS9,
BBX, BCAM, BCAS3, BCAT1, BCAT2, BCDIN3D, BCKDHB, BCKDK, BCL11B, BCL2A1, BCL2L10, BCL2L12, BCL6B, BCL7B, BCLAF1, BCO2, BCOR, BDH1, BDH2, BECN1, BET1, BEX2, BEX3, BIN2, BIRC2,
BLOC1S4, BLOC1S6, BLTP3B, BLVRA, BMAL2, BMERB1, BMF, BMP1, BMP2K, BMP4, BMP7, BMPER, BMPR1A, BMPR1B, BNIP3L, BNIPL, BOD1L1, BORCS5, BORCS6, BORCS7, BPIFB1, BRAF, BRAT1, BRCC3, BRD4,
BRD9, BRF2, BRIP1, BRIX1, BRMS1L, BRS3, BRWD1, BSDC1, BSPRY, BTBD2, BTBD6, BTC, BTG3, BTN2A1, BTN3A2, BUB1B, BUB3, BUD23, BYSL, BZW2, C1D, C1GALT1C1, C1QBP, C1QL1, C1QL4,
C1QTNF5, C1QTNF6, C2CD2, C5AR2, CA2, CA4, CA5A, CAAP1, CAB39L, CABYR, CACNB3, CACTIN, CALCA, CALCR, CALCRL, CALHM3, CALHM4, CALHM5, CALM1, CALM2, CALM3, CALML4, CALR, CAMKK2, CAMSAP1,
CAMSAP2, CAMTA2, CAND1, CANT1, CANX, CAPN1, CAPN10, CAPN15, CAPN2, CAPN3, CAPN6, CAPNS1, CAPRIN2, CAPZA1, CAPZB, CARD14, CARD19, CARHSP1, CARNMT1, CARS1, CASKIN2, CASP4, CASP5, CASS4, CASTOR1,
CASZ1, CATSPERB, CAVIN1, CBFA2T2, CBR1, CBR3, CBR4, CBX1, CBX2, CBX3, CBX5, CBX6, CC2D1A, CC2D1B, CC2D2A, CCAR1, CCAR2, CCDC102A, CCDC120, CCDC126, CCDC136, CCDC180, CCDC184, CCDC22, CCDC25,
CCDC32, CCDC47, CCDC51, CCDC57, CCDC6, CCDC8, CCDC80, CCDC82, CCDC9, CCDC90B, CCDC91, CCDC93, CCDC97, CCDC9B, CCKBR, CCL11, CCN2, CCN3, CCN4, CCN5, CCNB1, CCNB1IP1, CCNB3, CCND1, CCND2,
CCND3, CCNDBP1, CCNE1, CCNK, CCNL2, CCNP, CCNYL1, CCPG1, CCR7, CCSAP, CCSER2, CCT5, CCZ1B, CD109, CD151, CD163L1, CD200R1, CD209, CD24, CD274, CD2AP, CD300LG, CD33, CD34, CD36,
CD40, CD47, CD55, CD63, CD69, CD9, CD99, CDAN1, CDC14A, CDC20, CDC23, CDC27, CDC34, CDC37, CDC42, CDC42EP3, CDC5L, CDCA3, CDCA5, CDCA7, CDCP1, CDH5, CDIPT, CDK10, CDK11B,
CDK13, CDK16, CDK2, CDK20, CDK2AP2, CDK5RAP3, CDK7, CDK9, CDKAL1, CDKN1B, CDKN1C, CDKN2C, CDON, CDYL, CEACAM19, CEBPA, CEBPB, CEBPD, CEBPG, CENPA, CENPB, CENPC, CENPM, CENPN, CENPO,
CENPQ, CENPT, CENPX, CEP112, CEP128, CEP135, CEP20, CEP250, CEP290, CEP295, CEP41, CEP57, CEP63, CEP72, CEP85, CERCAM, CERT1, CES1, CES4A, CETN2, CFAP184, CFAP298, CFAP410, CFAP70, CFDP1,
CFL2, CFLAR, CGB3, CGB5, CGB8, CGNL1, CH25H, CHAC2, CHAF1A, CHAF1B, CHAMP1, CHCHD1, CHCHD3, CHCHD7, CHD7, CHD8, CHEK2, CHFR, CHGA, CHID1, CHMP1A, CHMP1B, CHMP2B, CHMP4B, CHMP6,
CHMP7, CHORDC1, CHPT1, CHRAC1, CHRDL1, CHST1, CHST14, CHST2, CHST3, CHSY3, CHTF18, CHTF8, CHTOP, CHURC1-FNTB, CIAO2B, CIAPIN1, CIB1, CIBAR1, CILP, CIP2A, CIRBP, CIRSR, CISD2, CISH, CKAP4,
CKAP5, CLCF1, CLCN2, CLCN7, CLCNKB, CLDN14, CLDN6, CLDN7, CLEC1A, CLEC3B, CLEC4M, CLIC4, CLIC5, CLINT1, CLIP3, CLK3, CLMN, CLN3, CLN5, CLN8, CLOCK, CLPB, CLPP, CLPTM1, CLPTM1L,
CLSTN2, CLUH, CMA1, CMAS, CMBL, CMKLR1, CMKLR2, CMTM3, CMTM6, CMTM7, CMTR2, CNBP, CNDP2, CNIH4, CNKSR1, CNN1, CNN2, CNN3, CNNM2, CNNM4, CNOT1, CNOT12, CNOT4, CNOT7, CNPPD1,
CNPY3, CNPY4, CNRIP1, CNTN2, CNTRL, COA1, COA3, COA6, COA8, COASY, COBL, COBLL1, COG3, COG4, COL14A1, COL15A1, COL16A1, COL18A1, COL1A2, COL23A1, COL3A1, COL4A1, COL4A2, COL4A5, COL5A1,
COL5A2, COL5A3, COL6A1, COL6A2, COL6A3, COL7A1, COLEC10, COLEC11, COLEC12, COLGALT1, COMMD1, COMMD10, COMMD4, COMMD5, COMMD8, COMP, COMT, COPA, COPE, COPG1, COPS2, COPS4, COPS5, COPS6, COPS7A,
COPZ1, COQ10B, COQ7, COQ8A, COQ8B, COQ9, CORO1B, CORO2A, CORO6, COTL1, COX15, COX20, COX4I1, COX4I2, COX6A1, COX7A1, COX7A2L, COX7B, COX7C, CPAMD8, CPEB1, CPLANE1, CPM, CPNE2, CPO,
CPOX, CPPED1, CPQ, CPSF3, CPSF7, CPT2, CPVL, CPXM2, CRABP2, CRACR2B, CRAT, CRB3, CREB3L2, CREB3L4, CREB5, CREBRF, CREBZF, CREG1, CREM, CRH, CRISP3, CRK, CRNKL1, CRTAP, CRYBA2,
CRYBG1, CRYM, CSAG2, CSAG3, CSDE1, CSE1L, CSF1, CSF1R, CSF2RA, CSF3R, CSGALNACT1, CSH1, CSH2, CSHL1, CSK, CSNK1A1, CSNK1D, CSNK1E, CSNK2A2, CSRP1, CSRP2, CST3, CSTB, CSTF2, CSTF2T,
CSTF3, CTAG2, CTBP2, CTBS, CTCF, CTDP1, CTDSP1, CTNNB1, CTNS, CTPS2, CTR9, CTSA, CTSB, CTSF, CTSS, CTSZ, CTTN, CTTNBP2, CUL1, CUL3, CUL5, CUTA, CUX1, CWC22, CWC25,
CWC27, CWF19L1, CXADR, CXCL1, CXCL12, CXCL9, CXCR1, CXCR2, CXXC1, CXXC5, CYB561A3, CYB5A, CYB5B, CYB5D1, CYB5R2, CYB5R3, CYBRD1, CYFIP1, CYLD, CYP11A1, CYP19A1, CYP1A1, CYP4B1, CYP4F12, CYP4V2,
CYP7A1, CYREN, CYRIA, CYRIB, CYSLTR1, CYSLTR2, CYTH3, CYYR1, D2HGDH, DAAM1, DAB2, DACH1, DACT1, DACT2, DAG1, DAGLB, DAPK1, DAXX, DBNDD2, DBNL, DCAF10, DCAF13, DCAF15, DCAF4, DCAF7,
DCD, DCK, DCLRE1A, DCLRE1B, DCP1A, DCP1B, DCP2, DCPS, DCTD, DCTN2, DCTPP1, DCUN1D3, DCUN1D4, DCXR, DDA1, DDAH2, DDB1, DDB2, DDC, DDHD2, DDIT4, DDO, DDR1, DDR2, DDRGK1,
DDTL, DDX1, DDX11, DDX18, DDX19A, DDX19B, DDX20, DDX24, DDX28, DDX3X, DDX41, DDX42, DDX49, DDX54, DDX56, DDX60, DEAF1, DEDD, DEFB1, DEFB4A, DEFB4B, DEGS1, DEK, DELE1, DENND1A,
DENND2D, DENND3, DENND4A, DENND4C, DENND5A, DENND6A, DENR, DEPDC1, DEPDC1B, DEPDC5, DEPP1, DEPTOR, DERL3, DET1, DGAT2, DGCR2, DGKA, DGKE, DGKH, DGKQ, DGLUCY, DHCR24, DHDDS, DHDH, DHPS,
DHRS11, DHRS12, DHRS3, DHRS4, DHRSX, DHTKD1, DHX15, DHX30, DHX32, DHX34, DHX38, DHX9, DIABLO, DIDO1, DIMT1, DIO2, DIO3, DIP2A, DIRAS2, DIS3L2, DISP1, DIXDC1, DKC1, DLAT, DLK1,
DLL4, DLX3, DLX4, DLX5, DMAC2L, DMAP1, DMD, DMKN, DMTF1, DMXL1, DNAH1, DNAH3, DNAJA1, DNAJA2, DNAJA3, DNAJB1, DNAJB11, DNAJB14, DNAJB6, DNAJC10, DNAJC11, DNAJC13, DNAJC2, DNAJC21, DNAJC24,
DNAJC4, DNAJC8, DNALI1, DNASE1, DNASE1L1, DNM2, DNMBP, DNMT3L, DNPEP, DNPH1, DOCK1, DOCK5, DOCK7, DOCK9, DOK7, DOP1B, DPCD, DPEP2, DPEP3, DPF2, DPH6, DPH7, DPM1, DPP3, DPP4,
DPP8, DPP9, DPY19L4, DPYD, DQX1, DR1, DRAM1, DRC3, DRC9, DRD5, DROSHA, DSC3, DSCC1, DST, DSTYK, DTNBP1, DUS3L, DUS4L, DUSP12, DUSP18, DUSP19, DUSP3, DUSP4, DUSP5, DUSP9,
DVL3, DYDC2, DYM, DYNC1H1, DYNC1I2, DYNC1LI2, DYNC2H1, DYNLRB1, DYNLT3, DYNLT4, DYRK2, DYRK3, DYSF, DZIP3, E2F5, E4F1, EAF1, EAPP, EBAG9, ECD, ECE1, ECHDC2, ECHDC3, ECHS1, ECI1,
ECI2, ECSCR, EDARADD, EDC3, EDEM2, EDEM3, EDN1, EDN3, EDNRA, EDNRB, EDRF1, EEF1AKMT3, EEF1AKMT4, EEF1AKMT4-ECE2, EEF1B2, EEF1G, EEF2, EFCAB14, EFCC1, EFEMP2, EFHD1, EFHD2, EFL1, EFNB1, EGFL6,
EGFL7, EGFLAM, EGFR, EGLN2, EGLN3, EGR2, EHBP1, EHD2, EHD4, EHHADH, EHMT2, EIF1AX, EIF2AK1, EIF2AK2, EIF2AK4, EIF2D, EIF2S1, EIF2S2, EIF3B, EIF3C, EIF3D, EIF3G, EIF3J, EIF3K, EIF3L,
EIF3M, EIF4A3, EIF4B, EIF4E, EIF4E2, EIF4EBP1, EIF4EBP2, EIF4ENIF1, EIF4G1, EIF4G3, EIF5, EIF5AL1, EIF6, ELAPOR1, ELAVL1, ELL3, ELMO2, ELOA, ELOB, ELOVL5, ELOVL6, ELP2, ELP3, ELP5, ELSPBP1,
EMB, EMC1, EMC4, EMC6, EMC8, EMCN, EMD, EME1, EMILIN1, EML1, EML2, EML3, EML4, EMSY, ENAH, ENDOD1, ENDOG, ENDOU, ENG, ENKD1, ENO1, ENO2, ENOPH1, ENOSF1, ENPEP,
ENPP1, ENPP3, ENSA, ENTPD1, ENTPD6, ENY2, EOGT, EPC1, EPC2, EPCAM, EPDR1, EPG5, EPHA1, EPHB3, EPHB4, EPHX1, EPHX2, EPM2AIP1, EPN2, EPN3, EPOR, EPRS1, EPS8, EPS8L1, EPS8L2,
EPX, EPYC, ERAL1, ERBB3, ERBIN, ERC2, ERCC1, ERCC3, ERCC6L, ERCC6L2, ERCC8, ERGIC2, ERI2, ERLEC1, ERLN, ERMAP, ERMARD, ERP44, ERRFI1, ERVFRD-1, ERVW-1, ESAM, ESM1, ESPNL, ESR1,
ESR2, ESRP1, ESRP2, ESRRA, ESRRG, ESYT1, ETAA1, ETFBKMT, ETFDH, ETNK2, ETS1, ETS2, ETV3, EVA1A, EVA1B, EVI5L, EVL, EWSR1, EXD2, EXO5, EXOC2, EXOC3, EXOC3L2, EXOC5, EXOC7,
EXOSC10, EXOSC2, EXOSC3, EXOSC8, EXPH5, EXT1, EXT2, EZH1, EZR, F11R, F2RL1, F5, FAABTP, FAAP24, FABP5, FADD, FADS2, FAH, FAHD2B, FAM107A, FAM110A, FAM111A, FAM114A2, FAM120A, FAM120B,
FAM124B, FAM161A, FAM161B, FAM162A, FAM169A, FAM171B, FAM174B, FAM174C, FAM181A, FAM185A, FAM193B, FAM20A, FAM220A, FAM234A, FAM32A, FAM3B, FAM47E-STBD1, FAM50A, FAM50B, FAM53C, FAM76A, FAM89B, FANCA, FANCG, FAR1,
FAR2, FARP1, FARP2, FARSA, FASTKD2, FASTKD3, FASTKD4, FAU, FAXC, FAXDC2, FBL, FBLIM1, FBLN2, FBLN5, FBLN7, FBN1, FBN2, FBXL3, FBXL5, FBXL8, FBXO11, FBXO17, FBXO25, FBXO27, FBXO3,
FBXO30, FBXO31, FBXO33, FBXO38, FBXO42, FBXO5, FBXO8, FBXW2, FBXW5, FBXW7, FCGR2B, FCGR3B, FCGRT, FCHO2, FCN1, FCN3, FCRLB, FCSK, FDFT1, FDX1, FECH, FEM1B, FEM1C, FERMT2, FFAR3,
FGD5, FGD6, FGF13, FGF18, FGF22, FGF3, FGF5, FGF8, FGFBP1, FGFR1, FGFR1OP2, FGFR2, FGGY, FHL2, FIBIN, FIBP, FICD, FIGNL1, FIP1L1, FKBP10, FKBP1A, FKBP2, FKBP3, FKBP4, FKBPL,
FLAD1, FLII, FLNB, FLT1, FLT4, FLVCR2, FLYWCH1, FLYWCH2, FMO5, FMOD, FMR1, FN1, FN3KRP, FNBP1, FNBP4, FNDC3A, FNDC3B, FNDC4, FNIP2, FNTA, FOLR2, FOXA3, FOXB1, FOXI2, FOXK1,
FOXM1, FOXN2, FOXO1, FOXO3, FOXRED1, FOXRED2, FPGS, FPGT, FPR3, FRAS1, FRAT2, FRG1, FRMD3, FRMD6, FRS2, FRS3, FRZB, FSBP, FSHR, FSTL1, FSTL3, FTH1, FTL, FTO, FTSJ3,
FUBP3, FUCA1, FUCA2, FUNDC2, FXR1, FXYD6-FXYD2, FXYD7, FYCO1, FYN, FYTTD1, FZD2, FZD6, FZR1, G2E3, G3BP1, G3BP2, GAA, GABARAPL1, GABPB1, GABPB2, GADD45A, GADD45B, GAK, GAL3ST4, GALC,
GALE, GALK2, GALM, GALNS, GALNT10, GALNT11, GALNT14, GALNT15, GALNT18, GALP, GALR3, GAN, GANAB, GANC, GAPDH, GAPVD1, GAR1, GARIN5A, GAS2L3, GAS6, GATA2, GATA3, GATA5, GATAD1, GATAD2A,
GBA1, GBP1, GBP4, GCC1, GCGR, GCM1, GCNT1, GCNT2, GCSH, GDAP2, GDF10, GDF15, GDF5, GDI2, GDNF, GDPD3, GEMIN5, GEMIN6, GEMIN7, GET1, GET3, GET4, GFER, GFM1, GFUS,
GGT1, GGT5, GGTLC2, GH2, GHR, GHRL, GIGYF1, GIGYF2, GIMAP2, GIMAP4, GIMAP5, GIMAP6, GINS4, GJA4, GJA5, GJA9, GJB1, GJB3, GJB7, GJD3, GKN1, GLB1, GLCCI1, GLIPR2, GLIS1,
GLMN, GLMP, GLO1, GLP1R, GLS2, GLT8D1, GLTP, GLYAT, GLYR1, GM2A, GMCL1, GMPPB, GMPR, GMPR2, GMPS, GNA12, GNAI2, GNAO1, GNAQ, GNB1, GNB2, GNB4, GNB5, GNG12, GNG7,
GNGT1, GNLY, GNMT, GNPDA1, GNPDA2, GOLGA2, GOLGA3, GOLGA4, GOLGA8B, GOLPH3, GOLPH3L, GOLT1B, GON7, GORASP1, GORASP2, GP1BA, GP1BB, GPAA1, GPANK1, GPAT4, GPATCH2, GPATCH2L, GPATCH4, GPBAR1, GPBP1L1,
GPCPD1, GPD1L, GPER1, GPHRA, GPN2, GPN3, GPNMB, GPR137, GPR157, GPR160, GPR176, GPR183, GPR20, GPR31, GPR34, GPR82, GPR87, GPRASP2, GPRC5B, GPRC5C, GPS1, GPS2, GPX3, GRAMD1C, GRAMD2B,
GRB2, GRB7, GREB1L, GRHL1, GRHL2, GRID1, GRIK3, GRK6, GRN, GRPEL1, GRPEL2, GRTP1, GSDMC, GSK3B, GSKIP, GSR, GSTA3, GSTA4, GSTCD, GSTK1, GSTM3, GSTO1, GSTZ1, GTF2F2, GTF2H4,
GTF2I, GTF2IRD1, GTF2IRD2B, GTF3C1, GTF3C3, GTF3C4, GTF3C5, GTPBP10, GTPBP4, GTSE1, GUCA2A, GUCA2B, GUCD1, GUCY1A1, GUCY2C, GUK1, GULP1, GUSB, GXYLT1, GYG1, GYS1, H1-0, H1-1, H1-2, H2AC12,
H2AC25, H2AX, H2AZ1, H2BC12, H2BC13, H2BC21, H2BC4, H2BC5, H3-4, H3C7, H4C15, HAAO, HACE1, HACL2, HAGH, HAPLN1, HARS1, HAUS6, HAUS8, HBG1, HBG2, HBP1, HBS1L, HCCS, HCST,
HDAC11, HDAC6, HDAC7, HDAC8, HDDC2, HDDC3, HDGFL3, HDLBP, HEATR3, HEATR5A, HEATR6, HEBP1, HEBP2, HECA, HECTD4, HECW2, HEG1, HELQ, HEMK1, HERC6, HERPUD1, HERPUD2, HES6, HEXD, HEXIM2,
HEY1, HFM1, HGS, HGSNAT, HHEX, HIC2, HIF1A, HIF3A, HIGD1B, HINT1, HIP1, HLA-DRB1, HLCS, HM13, HMBOX1, HMCES, HMG20A, HMG20B, HMGA1, HMGB1, HMGB2, HMGCS1, HMGN1, HMGN4, HMGN5,
HMGXB3, HMOX2, HNRNPA0, HNRNPA1, HNRNPAB, HNRNPC, HNRNPD, HNRNPDL, HNRNPF, HNRNPH3, HNRNPLL, HNRNPM, HNRNPR, HNRNPU, HNRNPUL1, HOMER2, HOMER3, HOOK1, HOOK2, HOOK3, HOXA1, HOXA11, HOXA3, HOXA5, HOXA7,
HOXB2, HOXB3, HOXB4, HOXB6, HOXB8, HOXB9, HOXC10, HOXC11, HOXD4, HPGD, HPGDS, HPS1, HPS3, HPS5, HPSE, HRNR, HS1BP3, HS2ST1, HS3ST3B1, HS3ST5, HS6ST2, HSD11B1L, HSD11B2, HSD17B1, HSD17B12,
HSD17B4, HSD17B7, HSD3B1, HSD3B7, HSDL2, HSF2BP, HSH2D, HSP90AA1, HSPA12B, HSPA1A, HSPA1B, HSPA4, HSPA6, HSPA8, HSPB1, HSPB8, HSPBAP1, HSPBP1, HSPD1, HSPE1, HTR1B, HTR1D, HTR2B, HTR2C, HTR7,
HTRA1, HTRA3, HTRA4, HUWE1, HYAL2, HYAL3, HYCC1, HYI, HYKK, HYLS1, HYPK, IARS2, ICA1L, ICAM4, ICE1, ICE2, ID1, ID4, IDH1, IDH3B, IDH3G, IDO1, IDO2, IER3, IER5,
IFFO1, IFI16, IFI27, IFI27L2, IFI30, IFI44L, IFI6, IFIH1, IFITM1, IFITM3, IFNA2, IFNAR1, IFNAR2, IFRD1, IFRD2, IFT20, IFT22, IFT38, IFT43, IFT46, IFT57, IFT74, IGBP1, IGDCC3, IGF1R,
IGFBP1, IGFBP2, IGFBP4, IGFBP5, IGFBP6, IGFBP7, IGSF11, IKBKG, IL10RA, IL17RA, IL17RB, IL17RC, IL18BP, IL1R1, IL1R2, IL1RAP, IL2, IL22RA2, IL33R, IL36B, IL36RN, IL37, IL4I1, IL6ST, ILF3,
ILK, ILKAP, ILRUN, IMMT, IMP4, IMPDH2, INF2, ING3, ING4, ING5, INIP, INMT, INO80B, INO80E, INPP5A, INPP5B, INPP5F, INSIG1, INSL4, INSR, INTS1, INTS11, INTS14, INTS3, INTS4,
INTS5, INTS6, INTS7, INTS8, IP6K2, IPCEF1, IPO11, IPO13, IPO4, IPO7, IPO9, IQCB1, IQCE, IQGAP1, IQSEC1, IRAG1, IRAK1, IRF1, IRF2BP1, IRF6, IRF9, IRX4, ISCA1, ISM2, IST1,
ISY1-RAB43, ISYNA1, ITCH, ITFG2, ITGA11, ITGA5, ITGA7, ITGB1, ITGB1BP1, ITGB3, ITGB3BP, ITGB6, ITGB8, ITGBL1, ITLN1, ITM2B, ITM2C, ITPKC, ITPR1, ITPRID2, ITSN1, JADE1, JADE2, JAG1, JAGN1,
JAM2, JAM3, JCAD, JHY, JMJD1C, JMJD6, JMJD7, JMJD8, JOSD2, JPT1, JRK, JTB, JUN, JUP, KANK2, KANK3, KANK4, KANSL2, KANSL3, KARS1, KAT14, KAT5, KAT8, KAZN, KBTBD3,
KBTBD8, KCMF1, KCNE5, KCNH6, KCNH8, KCNIP2, KCNJ11, KCNJ14, KCNJ6, KCNJ8, KCNK5, KCNMA1, KCNMB1, KCNMB3, KCNN2, KCNN4, KCNQ5, KCNS2, KCTD11, KCTD14, KCTD21, KCTD3, KCTD9, KDELR1, KDELR2,
KDELR3, KDF1, KDM1B, KDM2A, KDM4A, KDM5C, KDR, KDSR, KEAP1, KHDC1, KHDC1L, KHNYN, KHSRP, KIAA0319L, KIAA0586, KIAA0753, KIAA1191, KIAA1586, KIAA2013, KIF14, KIF15, KIF1B, KIF20A, KIF20B, KIF23,
KIF2C, KIF3C, KIF5B, KIF7, KIFAP3, KIFBP, KIFC1, KIFC3, KIR2DL3, KIRREL1, KISS1, KIT, KLC1, KLC3, KLF10, KLF11, KLF4, KLF5, KLF6, KLF7, KLF8, KLHDC2, KLHL25, KLHL27, KLHL29,
KLHL42, KLHL5, KLK10, KLK13, KLK5, KLK8, KLRD1, KMT2A, KMT2B, KMT2C, KMT5B, KMT5C, KNSTRN, KPNA6, KRABD5, KREMEN2, KRI1, KRIT1, KRT17, KRT18, KRT19, KRT23, KRT4, KRT6A, KRT7,
KRT8, KRTAP1-5, KRTAP2-3, KRTAP26-1, KRTAP3-2, KYAT3, KYNU, L1TD1, L2HGDH, L3MBTL1, L3MBTL2, L3MBTL3, LACTB, LACTB2, LAD1, LAMA2, LAMA5, LAMB4, LAMC2, LAMC3, LAMP1, LAMP2, LAMTOR2, LAMTOR3, LAMTOR5,
LANCL2, LAPTM4B, LARP1, LARP1B, LARP4, LARP6, LAS1L, LBHD1, LCMT1, LDB3, LDHA, LDHD, LDLR, LDLRAP1, LEFTY2, LENG8, LEP, LEPROTL1, LETMD1, LGALS1, LGALS13, LGALS14, LGALSL, LGMN, LGR5,
LHCGR, LHX2, LHX4, LIFR, LILRB4, LIMA1, LIMCH1, LIMD2, LIMK1, LIMK2, LIMS2, LIN28A, LIN54, LIN7C, LIPF, LIPG, LIX1L, LMAN1, LMAN2L, LMBR1L, LMBRD1, LMBRD2, LMNB1, LNPEP, LNX1,
LOC112694756, LOC124905743, LONP2, LONRF1, LOXL1, LOXL2, LOXL3, LOXL4, LPAR6, LPCAT3, LPCAT4, LPIN1, LPL, LRFN1, LRIF1, LRIG1, LRP8, LRPAP1, LRPPRC, LRRC1, LRRC28, LRRC32, LRRC40, LRRC41, LRRC45,
LRRC47, LRRC57, LRRC59, LRRC61, LRRC8C, LRRC8D, LRRC8E, LRRN4CL, LRRTM3, LRTOMT, LSG1, LSM11, LSM14A, LSM14B, LSM2, LSM5, LSM6, LSM8, LSR, LTBP3, LTK, LTN1, LTV1, LUC7L2, LUC7L3,
LUM, LVRN, LY6K, LY96, LYAR, LYPD1, LYPD3, LYPD5, LYPD6B, LYPLA2, LYPLAL1, LYSMD1, LZIC, LZTS2, MACROH2A1, MACROH2A2, MADCAM1, MAEL, MAF, MAF1, MAFF, MAFK, MAGEA11, MAGEA12, MAGED1,
MAGED2, MAGEL2, MAGOHB, MAGT1, MAK16, MAL2, MAMDC2, MAMSTR, MAN1A2, MAN1B1, MAN2B1, MAN2C1, MANSC1, MAOA, MAP1LC3A, MAP2K5, MAP2K6, MAP3K3, MAP3K7, MAP4K2, MAP7D1, MAP7D3, MAPK11, MAPK14, MAPK6,
MAPK7, MAPKAPK5, MARCHF5, MARCHF7, MARK3, MASP1, MASTL, MAT2B, MATN2, MAVS, MAX, MBD5, MBIP, MBNL3, MBOAT1, MBTPS1, MC5R, MCCC2, MCL1, MCM10, MCM3, MCM4, MCM5, MCM6, MCM7,
MCMBP, MCOLN1, MCOLN2, MCOLN3, MCRS1, MCTP1, MCTP2, MCUB, MCUR1, MDK, MEAF6, MEAK7, MECP2, MECR, MED10, MED13L, MED14, MED15, MED18, MED20, MED23, MED26, MED4, MED6, MEDAG,
MEF2A, MEF2B, MEFV, MEIS1, MELTF, MEN1, MESD, MEST, METAP1, METAP2, METTL13, METTL16, METTL3, METTL5, MEX3D, MFAP2, MFAP3, MFAP4, MFF, MFSD11, MFSD2A, MFSD2B, MFSD8, MGA, MGARP,
MGAT4B, MGLL, MGMT, MGP, MIA, MIA3, MIB1, MICAL1, MICAL2, MICALL2, MICOS10, MICU1, MID1IP1, MIDEAS, MIDN, MIER3, MIGA1, MIGA2, MINDY1, MINDY3, MINDY4, MIPEP, MIS18BP1, MITF, MKLN1,
MKNK1, MKNK2, MKRN1, MKS1, MLF2, MLH1, MLLT10, MLST8, MMADHC, MMP1, MMP10, MMP11, MMP12, MMP14, MMP15, MMP16, MMP23B, MMP26, MMP7, MMRN2, MMS19, MMS22L, MMUT, MNAT1, MNMIP1,
MNS1, MNT, MNX1, MOB1A, MOCOS, MOCS1, MOCS2, MOCS3, MOGAT2, MON1A, MORC3, MORF4L2, MORN3, MORN4, MOSPD1, MOV10, MPC1, MPG, MPHOSPH10, MPHOSPH8, MPV17L, MPV17L2, MPZL1, MRC1, MRFAP1L1,
MRGBP, MRGPRF, MRNIP, MROH1, MRPL13, MRPL15, MRPL20, MRPL23, MRPL24, MRPL3, MRPL30, MRPL34, MRPL37, MRPL4, MRPL42, MRPL43, MRPL44, MRPL45, MRPL52, MRPS11, MRPS17, MRPS21, MRPS35, MRPS6, MRRF,
MS4A4A, MS4A7, MS4A8, MSANTD4, MSH2, MSH6, MSI2, MSL1, MSL2, MSL3, MSLN, MSN, MSRA, MSRB3, MSTO1, MT1X, MTA2, MTA3, MTAP, MTARC2, MTCH2, MTERF1, MTERF4, MTFP1, MTFR1L

Gene list: INTERNAL FEMALE GENITAL ORGAN
